DENDRITIC CELL
Homo sapiens, Enrichr library ARCHS4 Tissues

Set type: genes most highly and specifically expressed in a cell line or tissue across uniformly processed public RNA-seq samples
Resource: http://amp.pharm.mssm.edu/archs4

Genes (2316):
RPS4XP2, TAF9, DNM1P38, HMGB1P3, HCLS1, TLDC2, CXCR2P1, TMEM191A, CCSER1, TXNDC8, COX17, RPS4X, MRPS12, NCF1C, SLAMF7, MEF2C, ATP5IF1, MTND6P5, PPIAP9, CLK1, MFNG, KCNA10, CD58, RAB5CP2, NIFKP9,
CD83, OR8G5, PTCRA, RPL4P1, FAM162A, LSM6, PHB1P15, DOCK5, CYP4F25P, FUNDC2P4, ACTBP1, PSMG2, FKBP1A, HLA-DPA2, SEMG2, IL36R, SUCNR1, MT-ND4L, UBE2Q2P9, TNNI2, PPM1J, GLRX, EID1, RPL7P60, EIF2AK4,
DNPH1, BEND5, PSMD7, LTV1, ACSL5, IL1R2, HNRNPA1P59, RNF144B, HNRNPD, RPL27P12, RPL5P29, RPS20P33, GNGT2, RPL30P14, CAT, RPL19P21, DPYD, GOLGA8G, RPL31P50, RUFY4, FUT7, RPL10P15, PABPC1P10, IL22RA2, RPS4XP14,
HLA-DRB4, PPIP5K2, TSPAN33, DISC1, VAC14, SYNGR2, COX7C, NACA3P, USP50, ACTA1, RPL17, IL18R1, LACC1, MTND4P15, POU5F1P3, SAMSN1, SLC31A2, GXYLT1P5, FTMT, LST1, TIMP1, HLA-P, LCP1, RPLP1, CRLF2,
TPM3P2, ANKRD36BP1, UBE2L3, RPL36AP13, IFI16, LIMD2, IFI30, ULK4P2, SERPINF2, CYP2S1, CRIP1, EEF1A1P1, LILRP1, RAB7B, LGALS1, CLEC4A, EEF1A1P30, RPL6P8, SLC25A32, LSM10, RBMX2P1, TMEM230, CSNK2A3, PSMC1P2, SLC25A6,
HEXB, COX6CP10, ANXA2, VN1R96P, PPIAP22, CYTIP, EEF1GP5, SH3BGRL, CLNK, FTLP8, CASS4, SETP9, ANKRD12, RAP1GDS1, RPL21P120, AKR7A2, HMGB1P9, COPS9, PRICKLE4, CYBB, IGKV1OR1-1, EEF1D, PIGY, HCST, KNOP1P2,
RHOA, RPL7P27, ARPC3P1, CHMP4BP1, GUCA1A, TRIM22, CYRIB, CAMK2D, MAP1LC3B2, TAMALIN, TNFSF18, WAS, PRKAR1A, HLA-DMA, RPAP2, UQCR10, FLT3, DNAJC19P5, PTPRO, RPS7P4, DCXR, EEF1B2P1, ELOCP19, NAIP, SNAI3,
TMEM71, PRPF40A, SMCO2, MDM4, SCAND1, MS4A6E, CD48, CEP170P1, H3-3A, FOS, HLA-C, MPO, PPT1, CCL24, FCGR2C, PEBP1P3, ANXA1, TSTD1, GHITM, HSPE1P3, SENP3-EIF4A1, NBDY, TCIRG1, TPM3P8, ARL6IP4,
LRRFIP1, SPOPL, RPL21P133, RPL5P8, FABP5, ATG12P2, TNFAIP2, TXNDC17, ITGB2, TAGLN2P1, FBP1, FTH1P16, HIGD2A, ENTHD1, NDUFA13, NANOGP2, UBXN1, IFNGR1, CNIH1, LSM5, TXN, CDC42P5, TPMT, STX11, PTPN2,
GPR160, SERPINA1, RPL21P116, ZFAND6, COPE, KIF5B, FAU, MT1XP1, TREM2, RPS15P5, RPL23AP6, HLA-DOA, SLA, RPL7P18, RPL7P33, SRI, CKLF-CMTM1, TMBIM4, GPR141, SCP2, EEF1A1P11, NOTCH2NLA, ZNF965P, LY86, EIF4A1,
ATP5MC1P3, LITAF, CHRFAM7A, GYG1P3, RGPD4, SRP68P3, ALOX15B, HSPE1P26, SPDYE7P, GPR65, CALM2P4, RPL36A, GDI2, NLRP4, CD33, SNX2, BLOC1S2, COX7A2L, PSMB10, FTH1P11, FAM133DP, RPS3AP22, OSCAR, CD4, PDCL3P3,
HMGN2, FTL, SEC61G, RBM3, CCDC88A, CXCL16, LAMTOR1, CBX3P9, HLA-DPB1, GMPSP1, CELA2B, SNX18P8, NUBPL, NPM1P33, PRPF38AP2, RPL7P56, RPL23AP12, GSN, DNAJC15, BTLA, BCL6, ITGB7, EIF1P4, CAPZB, WARS1,
ARPC3P2, IL10RA, CFAP251, NOL7, SLC4A3, ZFP57, ITGA4, H4C9, MILR1, MTCO1P11, RPL32P31, ACAP2, TPT1, HNRNPA1P73, HMGN4, RHOXF2B, OFD1P17, JAK1, MRPS24, VPS29, HMGN1P3, GAPDHP47, NDUFA1, GOLGA8M, EIF3LP1,
RNF138P1, RPL7P45, RPS10, MTND4P24, RPL32P9, HCG4P11, P2RY10, SLC25A3, MTND5P14, NDUFV2P1, SLAMF9, ARHGAP30, B3GNT7, RPL24P2, POLR2J4, CASP4, RHOC, RPL13, UNC93B1, NR3C1, HIPK3, CNTRL, ATP6V1G1, ARHGAP31, NFKBIA,
IDH2, MTND4P9, RPL21P127, RPL21P41, RPL38P3, PTBP3, SMG1P1, RPS4XP7, RPL21P66, TXNP6, SNU13, RPLP2P1, COL9A2, NBPF14, CYCSP52, SH3TC1, CYP4Z1, RPL12P26, MSLN, SPCS1, CTLA4, RPL10P5, SLC8A1, CDC42SE2, EEF1A1P15,
RUNX3, CD93, SELL, GAL3ST2, TMSB10, PDE4B, SNX22, MIS18BP1, ARMC10P1, COX4I1, TKTL2, RPL23AP35, PFDN5, LDHAL6B, RPL31P2, ACTG1P12, UQCRFS1, S100A8, SRSF5, KLHDC7B, SRP68P2, RPL10AP2, ACTBP11, DNAI2, CBX3P5,
C9orf72, DNM1P28, RPL10P3, PSMA6, FNBP1, ELF1, RPS4XP17, CIMAP1A, SNX18P5, ATP5MFP6, OSTC, RNF181, SNX18P4, NDUFA6, BLTP3B, EDDM3A, RPS27AP3, ATP5PD, FYB1, FABP5P7, MGST2, RAB4B-EGLN2, MED30, MTND2P24, ZNF385A,
RBM39, METTL23, SLC41A2, SON, BASP1, SMCO4, CAP1, EEF1A1P25, RPS17, BAGE2, SNX18P23, CD200R1L, NAPSB, NDUFB1, ATP5PO, KCNJ15, MT-ND3, SUSD3, DUSP23, TIMM10, CLIC3, RPL5P6, MYCBP, ITGAX, ENY2,
RPL5P12, YY1P1, RPL17P50, NAP1L1P1, SYNJ2BP-COX16, PPP1R1AP1, PSMB3, ADORA3, IFITM2, NIPSNAP3A, CIMAP1B, CENPCP1, HLA-DRB1, CDC42, NEMF, HSPA6, COX6A1, RASA4DP, A4GNT, ELOVL5, TREML2, SNRPE, RPL5P26, HMGN2P3, FXYD5,
NRBF2P3, UBE2D1, GCA, HCK, ZNF516, NDUFV2, PON2, CFAP54, SIGLEC12, KRT8P5, EEF1B2P6, CSF2RB, KCTD12, ASCL4, DCUN1D1, ATP5F1EP2, RPL21P129, ADAM28, CLEC4F, CLEC12A, SELPLG, RPL29, HIGD1AP9, ABRACL, IQGAP1,
MCFD2P1, NSMAF, AP2S1, CD1E, RPL13P12, RPL21P109, SNRPCP19, DOCK2, CYCSP45, BHLHE23, KATNBL1P6, LSM3P3, FOXN2, MAB21L3, CRYBG3, ENTPD1, SLC25A1P1, BEST1, RPS4XP8, EIF3FP3, RPL7P19, AIM2, RPS3AP41, MTND4P12, MRPS18AP1,
RPL26P31, RPL29P22, RPS3AP44, OR7E115P, LTC4S, SDR42E1P5, NCF4, PPIL3, ADPGK, ZNF333, DUSP1, IL1A, CFLAR, SLC7A5P2, RPS3AP54, ATP5PDP4, ACTG1P21, SCIMP, DCP2, SIRPD, RPS6KA1, H2AC7, ASTN2, ATP6V0CP1, RSL24D1,
BTF3, PPM1M, TAS2R41, LDLRAD4, UNC119, ZNF652P1, PDIA3P2, PPIAP21, RPS26P52, RPL7P32, POTEE, RHO, NBPF2P, ASAP1, NPIPB6, UBE2A, MRPL11, SEPTIN7, DOCK10, CD52, APBB1IP, SMIM26, RPSA, ACTB, ID2,
JUNB, RPL34P31, EEF1A1, SCFD1, TYROBP, NBEAL1, HLA-U, TLR1, FOXD4L1, SIGLEC1, CDC14A, PYCARD, RPS24, DYNLL1, S100Z, SERPINF1, NAGA, LGALS9C, TPMTP1, RPL21P7, LRRC25, ACTG1P20, CLEC10A, THEMIS2, FCGRT,
MAP4K1, MRPS21, HLA-DPB2, GLIPR2, EAF2, UNC93B5, MCUB, H2AJ, DPRXP1, EIF4E2P2, ST3GAL6, CLNS1A, RPS6, AIFM3, SNRPGP18, RPL21P39, EVI2B, GSG1, CD1A, CD74, LAP3P2, PPHLN1, ARPC1B, TRAPPC1, CST5,
GTF3C6, PRDX3P1, BAZ1A, NACAP7, MS4A6A, NT5CP1, TRIM51EP, CELF2, TYMP, MTND4LP7, FPR3, DNAJC4, RGS18, ETV6, PRCP, MBL3P, BOLA2, TIFAB, MMP12, CSTA, TXNIP, MTND3P13, TNFSF12-TNFSF13, ACTBP6, GNA15,
RPL9, SLC16A6P1, MT-CYB, RPS12P28, PILRA, OTUD4P1, RPL24, CREG1, ZNF415P1, PCNPP5, CFAP144P1, SSR1, PSME2, IDO1, LRCOL1, SIGLEC20P, ULK4P1, RPS2P5, RPL4, RPL15P18, SAMM50P1, RPL9P18, TGFBI, PSMA1, HIF3A,
RPS15AP5, CARD9, EQTN, MTCO1P12, ROMO1, EHF, RPL23AP88, KLF4, NOD2, MTRNR2L10, DUOXA1, H2AB1, PMAIP1, KCNK6, AIP, TMEM14EP, RPL21P126, SNRPGP2, SSBP1, MTRNR2L11, RPS26P21, SH3BGRL3, ZNF296, NSFP1, RPL5P9,
EEF1A1P27, PGAM5P1, OAZ1, RPL31P33, CDK2AP2, HTATSF1P2, LDC1P, CLEC19A, PPIB, NME2, P2RY13, MARK2P8, NXF4, B2M, ANKRD20A4P, RPS20P10, SAMD11P1, MYL6, FLI1, ESD, FAM110A, EMB, NDUFA5P11, EIF4A1P10, RPL21P134,
ACTG1P10, CLEC2B, RPS6KA3, RPL36AP53, RPS3AP49, GPR33, RPL41, NBPF9, LTA4H, RPL23AP58, EIF1AXP1, LRRC18, CHN2, MRPL13, EIF3M, SRSF3, GAPDHP42, RRN3P2, RPS24P13, HAVCR2, RPL12P16, HTR3A, LYST, RPL32P28, GDI2P1,
TRBV8-2, CLLU1-AS1, NDUFB3, PSMA4, RPL18A, GLTPD2, GCSHP4, MTND3P23, RPL12P38, TOMM20P4, CCNHP1, SSR3, MTRNR2L1, CD300E, HSPE1P18, ASGR2, SUMO1, ESPNL, ACTG1P23, RPS3AP39, P2RY14, EEF1A1P6, OR4A14P, FRK, ENPP4,
NEFLP1, DENND1B, LDHAP3, PSMB1, ARRDC5, SAMD9L, EIF4A1P4, EEF1B2, CORO1A, SLC46A3, SELENOF, SRSF7, SRP9P1, DOCK11, RPL3P2, SUMO2P20, PFN1P1, EIF3F, COX5A, HCRTR1, RPL27A, TLR8, H3-3B, MYO1F, FCGR2B,
H3P6, RPL7P16, RPL21P75, CD200R1, RPL4P3, GABARAPL2, PLA2G7, ZMYND15, BLNK, CCDC144A, CNOT8, CSGALNACT2, NCF1, ZCRB1, GOLGA8K, TSPO, RPS26P35, MTND5P2, RPS10P27, DLEC1, AHR, RPL23AP15, MRC1, EIF3L, SAPCD2P3,
RPL7P23, ARPC5, POTEJ, ATP5ME, LGALS9DP, MTCO3P44, RAP1AP, SLC22A7, PSME1, UBL5, SPTLC1P1, RPL5P1, CCL17, MYL12BP3, LAMTOR4, RPL21P5, CRYBB3, FCER1A, VAV3, COX6CP1, NMI, FCHSD2, MYD88, EIF3E, CXCR3,
RPL5P23, MORC4, GSTO1, DCLK3, NEDD8-MDP1, ALG1L3P, IFNL3, ATP5MC3, ARGLU1, CASP1P2, COX5B, HNRNPA3P5, INPP5D, TET2, SIGLEC6, RPS3AP32, RHOXF1, MBNL1, MTCO3P29, PTPN6, RASSF2, DPRXP4, ODF4, SNRPEP2, ACTG1P19,
ZFP36, GYG1P1, RPL37P6, SUSD6, VPS13B, MTRNR2L4, ARHGEF6, AREG, RUNX2, ALOX15, NDUFA3P1, RPL23AP70, NT5DC4, SNX19P2, BTF3P7, TRGV5, TNFAIP8, EEF1A1P19, CYCSP39, RPL5P10, RPS24P17, TRAM1, RPS3AP47, SUB1, PPP1R2P1,
SPATA8, GPR183, ITGAM, FGD2, TOR2A, MOB1A, RPL5P7, PROC, LGALS9, MT-CO2, COX6A1P2, LILRA1, RAC1, RPL29P14, RASSF5, CHMP2B, RPL21P47, CHCHD2, DPPA2P1, RPL22L1, PRR13P5, CALCA, FTH1P12, SCNM1, NAAA,
RPS13, SPNS3, RPS24P7, SIGLEC7, EPX, SNRPD3, FTH1P3, MPG, RIN3, RPL7P47, PARP4P1, HNRNPDL, VMO1, RPS3AP25, KRR1P1, SLC25A5, SERF2, FAM32BP, IL9, RPL21P131, STK4, RPL23AP34, POLR2G, GSAP, HUS1B,
COMMD3-BMI1, RPL5, GSTP1, SEC61B, PABPN1L, EIF3D, DAZAP2, FTH1P8, RPS27AP1, RPL31, HEPACAM, MAP1LC3B, MTRF1LP1, RPL10P14, NR4A3, RNASET2, HERC2P10, RPL37P2, ECHDC1, GXYLT1P4, PRELID1, PABPC1P3, NSMCE1, IQCB2P, ACTBP14,
TPM3, RPS6P25, GCNT7, EMP3, YES1P1, HLA-E, NEFHP1, UQCRQ, HDAC9, NPM1, MTND1P11, SLC15A3, CNN2P4, TRPV2, ARHGAP9, RPS4XP11, MTRNR2L8, RPL31P49, GPR52, LPXN, RPL31P7, PRMT1P1, IGHEP2, MTND2P32, PDCD5P1,
H2AB3, CX3CR1, MEMO1P1, RPL32P29, NLRP3, FOXE3, FAM187B2P, TTYH2, SF3B5, GPSM3, CALM1, S100A5, OGFRL1, CD53, RPL17P44, ANKRD66, RPS27AP2, CYRIA, SYCE3, KRT18P7, GAPT, HMGN2P28, ACTG1P24, FUOM, GSTM4,
NACA, RPL24P7, RPS3AP4, GTF3A, EEF1B2P3, HSD17B11, RPL12, RPL21P71, RPL27AP5, SH3KBP1, ZNF816-ZNF321P, MAP3K2, TPM3P1, NDUFA3, ARHGAP15, ATP5MC2P3, RPL30P4, ATP5PB, TMSB4X, UXT, NDUFA2, MTCO2P12, RAB11FIP1, NAA38, CMTM7,
RPL6, RPS18, HORMAD1, IL13, PTPN22, INSM2, SAT1, SRGN, HSPA7, CD68, CLEC4C, MYL12B, RPL36AP29, NDUFA11, DNMT3L, RGS19, SNX10, LILRA3, BCL11A, RPS11P7, MIA-RAB4B, ACTBP7, PTP4A2, LILRB2, RBX1,
RWDD4P1, REXO1L1P, RPL37A, ACTR2, GUCY2D, HLA-DRB2, OSM, CCL1, POLR1D, FTH1P23, MTCO3P40, TNFSF13, CALM1P1, RPS3AP33, YRDCP1, RSL1D1, SAP18, LDHB, YBX1P8, BANF1P2, ALKBH7, MARCHF1, EIF3K, TLR2, RPL21P12,
AXDND1, TMEM114, PET100, TRBV26, HBBP1, HSPE1P4, IL13RA1, DBI, CD80, CAST, CERKL, TCF3P1, HCAR3, GPAT3, RPSAP17, SMCHD1, COX6B1P3, POMP, PPP1R2P6, MEP1A, TACSTD2, UPK3A, RPS15AP17, ALOX5, RPS19,
RPL10P1, MAGEA11, SLC9A9, BTBD7P1, BRK1, RPS20P20, TXNDC2, RPS4XP15, ERHP1, HMGB1P5, PLP2, EEF1A1P28, TFEC, EVI2A, RPL23AP65, RPL21P28, SFT2D1, STARD8, SARAF, TNFAIP3, MYADML, ATP5F1C, FBXL15, CD36, ADAP2,
ATP8B4, BTAF1, APH1A, RPL39L, DRGX, DDX18, PYM1, RPS12P20, MEF2A, RPS16P8, NPM1P25, IFT20, DUSP2, KRTAP5-9, ELOCP2, ZFP36L1, PTPRC, UQCRH, NME8, OST4, EEF1B2P8, MS4A4A, BIK, RPS24P6, GSTM1,
RPS3AP9, RPS27P15, RPL31P12, DNAJA1P2, CALHM2, SLC25A47P1, RPS14, ATP5PF, TMEM179B, MTND2P28, ACTBP9, MYL12AP1, STARD7, NRROS, CLECL1, ATP5F1D, SNRPGP4, TRAF3IP3, SUB1P1, JSRP1, HMGB3P9, RNASE2, PPP1R14A, CHURC1-FNTB, MTND2P23,
RPL21, MICAL2, RPS4XP19, CRIP3, RPLP0, CENPUP2, RBBP4P1, OR2B11, CD300LF, HSD17B10, RPL7, IFIT1P1, GALR2, UCHL3, KRT19P2, HLA-DRB7, WIPF1, GUCY2F, MT-ATP6, CEBPD, H2AC18, EEF1B2P4, PRELID1P1, ENHO, RPS27A,
DCSTAMP, AKIRIN2, SERPINB8, ENTR1P1, TMEM191B, CLEC1B, UNC93B2, AIMP1, MCOLN2, PDCD6IPP1, CMTM6, ICAM3, TRBV29OR9-2, KMT2C, TRADD, MUCL1, ACTBP8, SF3B1, RPL23AP41, TRPC5OS, POTEKP, MTCO1P48, ASCL2, RPL14, GOLGA8H,
COX14, SIGLEC5, H2AC9P, RPS3AP29, RNASE3, UVRAG, LAP3, LYPD3, IL1RN, ALOX15P2, TBCAP3, SNX3, SDHB, PSTPIP1, EEF1A1P9, RPL21P65, FAM106C, PTPRE, ZNF847P, SLC7A5P1, EEF1A1P12, RABGGTB, SNRNP25, RAB31, ENO4,
GCNT2P1, PRG2, WDR83OS, RGS17P1, SEC13, RPL26P19, VPS13C, ARPC3P5, ATP5MF, GPR31, MTCO2P11, OR52U1P, PASD1, MICOS10P2, USP3, LILRA4, RNASEK, NFATC2, HMGN3, PLD4, CLEC7A, FCGR2A, ZFC3H1, TMEM147, SMIM35,
MTND4LP30, CPVL, LSM4, RPL21P44, JMJD1C, RPL21P112, CRH, CDV3, RNASEH1P1, PLBD1, AP1S2, FOXD4L3, ATP5MC2, HHEX, RPL9P3, NAPSA, CNN2, CLCN1, UBE2V1P1, OR56B2, TMED10, TMA7, ADAM8, SERPINB1, GARIN4,
SUMO4, MIMS3P, CIB1, TULP2, PSMB8, FTCDNL1, NIBAN1, CYBA, IGHE, CD1D, RPL23AP75, MIPOL1, CD44, RPL5P34, NPM1P37, RFPL4A, RPL23AP69, ANKRD20A9P, SNX20, LY75, FABP5P10, EDDM3B, RPL39P5, RPL21P8, HLA-DQB1,
TREX1, RPS10P14, TSC22D3, ATP5F1AP2, LRRK2, OR7E62P, MNDA, TOMM5, SKP1, HLA-DRB8, NOP16, LYN, PES1P2, RPS8, OR5B12, CD207, PSMA2, PADI2, CASP1, PPP1CB, PLCB2, RHOF, PFN1, ARID3A, PADI6,
TMEM45A, CIAO2AP2, RPL26, CST2, TMEM14B, SRRM1, RBPJP6, PIK3CG, PDLIM1P4, HMGB3P4, FAM170B, FDX1P1, MTND4P14, ACTG1P15, BTF3L4P2, PIP4P2, ADGRE4P, ZNF706, EIF6, RPL37P23, HLA-DQB2, RSL24D1P8, RPS3AP5, ALOX5AP, CD86,
DEGS1, NDUFB4P12, AOAH, KYNU, LILRB3, FTH1P21, RPL23AP96, HLA-DQA1, NPM1P18, RPL36AL, HLA-F, AVPR2, THBD, SH3GL1P2, IL16, GTF2A2, MTRNR2L6, EIF5, EEF1B2P7, EEF1G, GRN, SLC25A5P8, TNRC18P1, RPL32, MARK2P6,
ZC3H15, SLC2A9, FCER2, TNFSF13B, RHEBP1, CCL13, CCR2, HSP90AB2P, SNX6, ZNF846, TMEM256, ANKRD20A2P, RPL31P1, SAMHD1, FRG1CP, NEUROG3, COMMD8, RPL7P6, PLEKHF2, PFDN4, RPL9P33, LCP2, TBC1D8B, SLC25A5P1, RPL12P15,
ARF5, BMP10, APOBR, COX6B1P5, RPL39, POTEG, HERC3, RPL21P33, RHOG, CHCHD3, CBL, ATP6V1G2-DDX39B, DEK, PHACTR2P1, VSIR, CCT6A, BEND3P2, RPL31P28, GAPDHP59, PPIAP13, CIITA, CC2D2B, RPL23AP42, CAPZA1, PIGHP1,
TLR6, UNC93B4, COX6C, TRIM51BP, DRAM2, MPEG1, ITIH6, UQCRB, HNRNPA1P69, CCT8, RPL10L, MRPL33, RXFP4, NPC2, SUMO1P4, HNRNPA1P43, OR3A2, S100A10, MAP2K6, MARCO, GLIPR1, ACTG1P1, IL19, POLR2L, CIAO2A,
H3C4, SERP1, PGAM1P6, PCGF7P, ZNG1B, PRR13, RPL22, LSM7, RPL23AP40, TRGV4, ATG3, RPS4XP13, JAK2, RPL7P12, RPL23AP55, AGTPBP1, RPL7P36, CSF2RA, RPL31P63, CYCSP55, TM6SF1, SIGLEC18P, SETP11, FAM170A, NACA4P,
EIF1, RPL19, MIF4GD, SNAP23, CCL26, POMC, EFCAB14P1, IL6R, RGS10, DBNL, EEF1DP7, NDUFB5, CLEC6A, TBCA, GSTK1, ACTG1, RPS21, SIGLEC22P, RPL23AP39, RPL17P33, HPS5, MZT1P2, FTH1P24, UNC93B3, TENT2,
LGALS3, WASF4P, GPR18, REEP5, DDTL, GNG5P3, RPL7P15, PLA1A, EIF3H, NDUFC2-KCTD14, TAGLN2, TREML4, SLAMF8, IQSEC3P1, EEF1A1P8, TOMM7, RPLP2, IMPDH1P6, BLOC1S6, UBE2D3, RPL36A-HNRNPH2, ATP5F1A, NLRC4, TAX1BP1, VIM,
MTND1P23, ITSN2, BTF3L4P3, PPA1, RPL21P1, HERPUD1, COMMD6, MYCL, ATP5F1E, RGCC, SS18L2, ALDH2, PARK7, BMS1P15, XCR1, RSL24D1P3, SF3B6, HNRNPA1P49, HNRNPA1P65, EIF5AP4, OR7E91P, UBXN11, UBA52P5, MTDH, CST7,
NAMPTP1, IRF8, H4C3, TMSB4XP4, CCDC126, RHOT1P1, RPL23A, TOMM6, CALM2P2, CBLL2, APRT, YWHAEP7, FIGLA, PHB1P2, PIK3AP1, HLA-DRB5, CACYBPP2, LRRC75A, MS4A14, ISG15, ACTBP2, CFL1P5, SLC26A9, VDAC2, RPL13A,
RPL15, COX6B1, CNPY3, ZNF467, F13A1, RPL23AP60, RPL12P10, S100A6, RPL21P11, RPSAP53, RPS3AP26, RETN, RAB32, RPL36AP10, ASTL, GABARAP, NDUFS4, RPL5P17, EEF1A1P13, SCO2, CD300LB, RPL27, RTN3P1, TRGV3, CAPZA2,
H2AZ1, PYURF, SMG1P2, RPL10A, HNRNPA3P15, SNRPF, NAP1L4P1, MTCO1P4, ACTR3, MTRNR2L3, AIF1, YBX1P5, CDC42P6, GMFG, NDUFB2, SULF2, ABHD17AP1, BATF3, KCNK13, ABI3, SLC66A3, BCAP31P2, RPS23, NCF1B, MEIKIN,
RPS26P2, KMT2E, PSMB9, RPL19P13, GOLGA8O, CENPO, STX7, ELOCP31, HLA-DOB, CDK2AP2P1, RPL39P26, PLB1, MRPL3, TIMM8B, SUPT4H1P2, MTRNR2L13, FYN, NDUFB5P2, TSGA10IP, OR52N2, RPL18, RPS23P2, SMG1P5, RPL7P44, MTND4P35,
ANKRD63, CARD16, CPNE3, RAC1P5, RPL5P14, HLA-DRA, TAP1, EIF4EP2, DCANP1, RPL36AP39, RPS28, IL18, TMEM219, RPL23AP74, CST3, ARPC3, OR2R1P, DNAJC19P9, NONOP2, RPS3AP15, PAK1, FAM217A, HINT1, SIGLEC9, MTCO2P17,
LORICRIN, KLRF2, GOLGA8Q, RAB7A, RPL26P37, OR51I1, PDE6G, RPS26, RPL21P18, CAMP, TMSB10P2, S100A11, RPL21P10, SNRPB2, SMG1P6, MMADHC, RPL7P8, NPM1P26, RPL36AP43, HMGN1, RPL32P1, MTCO3P11, HMGN2P17, DPYSL2, RGS1,
MACROH2A1, TLR10, GOT2P2, PPY, MYL12A, NDUFB4, SMG1P4, CAPG, OSTF1, COX7B, PRP4K, THOC7, PRRG3, MSL3, CCDC6, IL2RG, COXFA4, ETHE1, NKX3-1, GLRXP3, CD302, NCR2, RPL35A, HPRT1, RPS7,
RPS29, SUMO2P19, HADHB, DNM1P32, MS4A4E, PGK1, DNAJC25-GNG10, GGTA1P, ADHFE1, SNRPD2P1, GNG5, HNRNPA3P7, PGAM1P7, CCNI, EDEM1, MT-ND2, PGM2, YPEL5, UQCR11, SSR4, AFF1, ANXA2P3, YWHAZ, C1QBP, RPL23,
RPL37, DSE, ACTG1P14, ANXA5, IL4I1, NDUFAB1, MRPL23, ANKRD20A1, YWHAB, RWDD4P2, CYP4F30P, XKR3, NDUFA7, MFSD1, TMEM97P1, PFN1P4, UCP2, PPP1CA, DEF6, WARS1P1, NDUFC2, HCG4P5, PSMA6P4, NCKAP1L, TSKS,
SKAP2, BANK1, UQCRBP1, ITGB1BP1, AHNAK, CBX1P4, PSMB4, ST13P18, REL, TXNDC9, NDUFS6, TRGV5P, RPS11, MARK2P17, MAP3K1, MRPS36P1, SMDT1, COX20P2, BID, CLIC1, RAP2B, PHF11, EEF1A1P4, MIF, MXD3,
EIF2S2P4, RPL11, UBE2E2, RPL5P3, IFNL1, CLEC12B, EEF1A1P38, SMG1P3, GOLGA8T, BLOC1S1, XPA, ATP2B1, COMMD1, PARVG, PARP4P3, ATP6V1F, EEF1A1P22, RPL21P43, HSPA8P9, BANF1P3, IRF5, OCSTAMP, CSNK1G2P1, CPPED1, ULK4P3,
RPL21P104, PIK3R6, NBPF10, PDCD5, SKIC8, GPX1P2, CYSLTR1, DOCK8, CLEC9A, ARF1P2, WDR74, TXNP1, PAIP1P1, FUNDC2P2, ACP3, BNIP2, MRPL51, LDHAP2, RPL5P11, RPL7P54, WDPCP, BCL2A1, SUMO2P1, SAMD9, HLA-A,
SIRPAP1, GPX1, EFHD2, RPL5P24, JAML, HLA-DQA2, FTH1P20, PRG3, TMEM14C, HCAR2, CNTD1, ATP5MK, NDUFB10, SLC35F3, RPL37P15, PTPMT1, RASSF4, FCRL6, RNASE6, ADORA2BP1, RPL23AP57, RPL13AP6, ABI1, PRTN3, STK17B,
NAP1L1, LGALS2, RPS5, LYZ, AVPR1B, UBA52P8, EEF1A1P5, HLA-DMB, UBE2CP2, EEF1A1P24, ATP6V0E1, HSPA8P1, NCF2, NOTCH2, SPATA4, RPL7P38, RAC1P2, GASK1A, RPL21P107, LY75-CD302, RPS3A, SEMA4A, CRTAP, RBBP4P3, MYL11,
LLPHP2, SNRPG, JTB, RPL5P22, NEDD8, RPL34, HACD4, HNRNPA1P12, ATP5MG, CNBP, CEP164P1, RPS10P16, WDFY4, MAP3K8, EFCAB9, PDSS1P1, PIK3R5, FSCN3, UTF1, CLIC2, CD1C, ATP6V0B, PRKCB, ST14, PMS2P9,
ADAMTSL3, RPL7P4, OR1R1, PABPC1, COTL1, CBFA2T3, SNRPD2, SNX18P26, EEF1A1P42, KRT18P20, MED19, RPS20, GAB3, NDUFB11, IGFLR1, COQ10BP2, RGS2, MYL12BP2, RPS3AP50, NPM1P23, SUMO2, SIGLEC14, RBM8A, RPS18P12, HLA-DRB9,
RPL12P14, IGSF6, RPS3AP12, KLRF1, RPS3AP43, RPS16, DDX5, NDRG2, SYK, URAD, FOXD4L6, RSRP1, RAB11A, TAOK3, RPL21P103, MRPL37P1, GXYLT1P3, RPL28, RPL5P15, RPL7P11, ZNF366, MRPL53, OR3A3, GTF2F2P1, ELOCP28,
RSL24D1P1, CNN2P1, CTSC, ARL5A, MTPN, MARK3P3, WDR41, SIGLEC10, HAUS6P3, BLVRB, COX7A2, CTSH, CKLF, HLA-B, SP140, RPS25, RPL31P11, IL17REL, FERMT3, RPS23P8, SPI1, HLA-DPA1, UPK3BP1, UQCRHL, PTGS2,
HSPA8P8, SNRPD1, ADGRE3, RPS6P7, RPL30, SENP7, RBPJ, CFP, TMEM160, MFF, ATM, UQCRFS1P1, SNX29P1, RPL21P67, SMN1, COX8A, BST2, ATP5F1B, CYP2E1, TIMCCP1, FCF1P8, SUCLG1, EEF1A1P7, RPL7P51, TBCB,
AGBL5, CYP4F60P, P2RY6, BTK, GOLGA8S, ARL4C, CNN2P9, HNRNPA1P60, DNTTIP2, DNAJA1P3, FTH1P5, UBE2L4, RHEBP2, IKZF1, KLF10, MCTP1, ST13P15, BTF3P11, HMGN1P35, ZNF90, POTEF, S100A4, SRGAP2D, RPL21P106, HLA-DRB6,
IFNAR2, SIGLEC17P, ATP5MGP2, RPL10, CD1B, KRTAP5-8, GPR55, HMSD, OTUB1, CYP27B1, COMT, OSBPL8, CALM2P3, CDH12P4, PRADC1P1, BTF3P4, DNASE1L3, VAPA, DLX4, RPL35, ARF6, ATP6V0D1, TOMM22, CACNA2D3, FTH1P25,
YWHABP2, CD300C, MTND6P18, SUGT1P2, CCL18, PPBP, SNRPGP14, EEF1A1P29, S100A9, IL36G, LY96, RPL35AP32, NEUROD2, SFT2D2, HLA-DRB3, RPL38, GCSAM, NCBP2AS2, GGT8P, M6PR, FAM209A, SETX, PPA2, RPS15A, PLSCR1,
ROCK1, RPS4XP6, RPL9P2, MTND2P26, HCRTR2, TBC1D9, PSMA7, RFPL4AL1, NOPCHAP1, SRP14, SRGAP2, FTH1P4, CD55, MTRNR2L12, PTENP1, HMGA1P8, RPL5P18, CYCSP40, RPS27, IGLVIVOR22-1, RPL23AP43, RPL21P111, TPK1, FGR, ATP9B,
CTSS, RPL36, FKBP15, HTR5BP, PLEKHO1, PKIB, FRG1EP, MTATP6P11, HPS1, UBA52, RAB33A, UBE2V2P3, SMAP2, RPS15, LDHA, HNRNPA3P3, FTH1P2, FTH1P10, IDH3G, GHRL, CFL1, MBP, PPP1R26P1, CSTB, GPR171,
SNX18P9, NUDT19P3, RPL5P20, GTF2IP23, KGD4, KTN1, VPS28, OTULINL, TMEM243, SCGB3A1, ZNF320, NDUFA12, FAM204BP, TIPE2, VAMP8, FTH1, SDCBP, EIF4EBP1, NCKAP5, KCTD9P1, DUTP2, DECR1, PSENEN, FSIP2, RPL21P4,
DOK2, TMEM212, LSM12P1, MRPL57P3, MMP10, ACTG1P4, SPATC1, FGL2, FTH1P7, LAPTM5, CNFN, CYC1, IFNK, AFF3, EPSTI1, NDUFS7, CXCR4, TPMTP2, PPIA, PPP1R14BP3, XKR9, PIGFP1, COMMD3, EEF1E1, RPS7P8,
THEMIS3P, GABRR2, RPL17P2, YRDCP2, SH2B3, TPP1, SLC46A2, CSF1R, SHTN1, RPL9P8, FTH1P1, CD37, RPL23AP38, FCER1G, PGLS, RPL5P35, SNRPFP1, LAMTOR2, CLEC4G, UBE2V1P2, CYCSP23, AGER, PTRHD1, CD2, RAC2,
RPS19P3, FES, SERBP1P5, CCR5, EEF1A1P10, PLEK, TRIM38, EDF1, DAPP1, PSME2P2, RPS9, ARPC2, TNFSF8, RPS4XP22, NCOA1, CFAP144P2, USP15, IMPDH1P10, RPL15P3, LRRFIP1P1, CCL23, ATOX1, DAAM1, CCNL1, ANPEP,
ANKRD44, RPL21P2, PPCS, EEF1A1P16, TMEM258, PCSK5, NT5C, LSP1, ATP6V1E1P1, CDC42SE1, CALM2, MTAPP2, IRAG2, ARHGDIB, SUMO1P3, DDT
